# photoreceptor inner segment membrane

Organism: Mus musculus
Source: Gene Ontology annotations
Aspect: cellular component
Evidence codes: IDA direct assay; IEA electronic annotation; ISO sequence orthology; ISS sequence or structural similarity

The membrane surrounding the inner segment of a vertebrate photoreceptor. The photoreceptor inner segment contains mitochondria, ribosomes and membranes where opsin molecules are assembled and passed to be part of the outer segment discs.

Genes annotated directly (2):
- Ank2 (ankyrin 2, brain): located in, IDA PMID:19299621
- Rho (rhodopsin): located in, ISS; IEA; ISO

Identifier: GO:0060342
Parent terms: is a plasma membrane region; part of photoreceptor inner segment
